Hematopoietic progenitor cell, Fetal liver
Homo sapiens, CellMarker 2.0

Cell Ontology: CL:0002031
Papers: Comparative analysis of cell lineage differentiation during hepatogenesis in humans and mice at the single-cell transcriptome level. Cell research 2020 (PMID 32690901)
Tissue: Fetal liver
Condition: normal

Marker genes (2):
- CD34 (CD34 molecule): experiment (PMID 32690901)
- SPINK2 (serine peptidase inhibitor Kazal type 2): experiment (PMID 32690901)
